Organism: Gallus gallus
Source: Gene Ontology annotations
Aspect: biological process
Evidence codes: IEA electronic annotation

Genes annotated directly (2):
- MCM9 (minichromosome maintenance 9 homologous recombination repair factor): involved in, IEA
- MCM8 (minichromosome maintenance 8 homologous recombination repair factor): involved in, IEA

GO term: recombinational interstrand cross-link repair
Removal of a DNA interstrand crosslink (a covalent attachment of DNA bases on opposite strands of the DNA) and restoration of the DNA by a mechanism that involves the exchange, reciprocal or nonreciprocal, of genetic material between the broken DNA molecule and a homologous DNA region.
Identifier: GO:0036298
Synonyms: recombination-dependent interstrand cross-link repair
Parent terms: is a recombinational repair; is a interstrand cross-link repair
